HAT1
Homo sapiens, miEAA, miRTarBase mature

microRNAs (40):
- hsa-miR-4635
- hsa-miR-381-3p
- hsa-miR-8485
- hsa-miR-548c-3p
- hsa-miR-488-3p
- hsa-let-7f-2-3p
- hsa-miR-3613-3p
- hsa-miR-27a-3p
- hsa-miR-335-3p
- hsa-miR-3941
- hsa-miR-10b-3p
- hsa-miR-300
- hsa-miR-513a-5p
- hsa-miR-186-5p
- hsa-miR-4463
- hsa-miR-1185-1-3p
- hsa-miR-4536-5p
- hsa-let-7f-1-3p
- hsa-let-7a-2-3p
- hsa-miR-1243
- hsa-let-7b-3p
- hsa-let-7g-3p
- hsa-miR-542-3p
- hsa-miR-1261
- hsa-miR-4789-5p
- hsa-miR-4494
- hsa-miR-329-3p
- hsa-miR-603
- hsa-miR-4666a-3p
- hsa-miR-27b-3p
- hsa-miR-32-5p
- hsa-miR-362-3p
- hsa-miR-493-5p
- hsa-miR-486-5p
- hsa-let-7a-3p
- hsa-miR-5190
- hsa-miR-98-3p
- hsa-let-7c-3p
- hsa-miR-3133
- hsa-miR-1185-2-3p
